# MACROCEPHALY, NEURODEVELOPMENTAL DELAY, LYMPHOID HYPERPLASIA, AND PERSISTENT FETAL HEMOGLOBIN

Organism: Rattus norvegicus
Source: Rat Genome Database disease ontology annotations
Evidence codes: ISO sequence orthology

This disease is characterized by clinically significant pharyngeal lymphoid hypertrophy, with adenoid overgrowth, frequent upper airway infections, and sleep apnea. Macrocephaly without structural brain abnormalities is present, and patients exhibit increased weight for height as well as delayed gross motor and impaired intellectual development.

Genes annotated directly (1):
- Zbtb7a (zinc finger and BTB domain containing 7A): ISO from OMIM; ISO from ClinVar PMID:25741868

Identifier: DOID:9002875
Synonyms: MNDLFH; ZBTB7A-RELATED CONDITION
Parent terms: is a Hyperplasia; is a Macrocephaly; is a Neurodevelopmental Disorders
